Organism: Rattus norvegicus
Source: Alliance of Genome Resources disease annotations
Evidence codes: IDA direct assay; IEA electronic annotation; IEP expression pattern; IMP mutant phenotype

Associated genes (42):
- Adipoq (adiponectin, C1Q and collagen domain containing): marker via orthology, IEA based on ADIPOQ (Hsa)
- Hamp (hepcidin antimicrobial peptide): marker, IEP PMID:19253830
- Crp (C-reactive protein): marker, IEP PMID:21806828
- Ocln (occludin): marker, IEP PMID:31116255
- Ldlr (low density lipoprotein receptor): marker via orthology, IEA based on LDLR (Hsa) | marker, IEP PMID:20028367
- C3 (complement C3): marker, IEP PMID:36653797
- Nr1h3 (nuclear receptor subfamily 1, group H, member 3): marker, IEP PMID:36653797 | implicated, IMP PMID:26256083
- Ppargc1b (PPARG coactivator 1 beta): marker, IEP PMID:24814604
- Ren (renin): marker, IEP PMID:36653797
- Serpine1 (serpin family E member 1): marker, IEP PMID:25561792
- Sod2 (superoxide dismutase 2): marker, IEP PMID:11477087
- Aldh2 (aldehyde dehydrogenase 2 family member): implicated via orthology, IEA based on ALDH2 (Hsa) | implicated, IDA PMID:17058263
- Pemt (phosphatidylethanolamine N-methyltransferase): marker, IEP PMID:17156888
- Tjp1 (tight junction protein 1): marker, IEP PMID:23277536
- Cpt1a (carnitine palmitoyltransferase 1A): marker, IEP PMID:24814604
- Adipor2 (adiponectin receptor 2): marker, IEP PMID:26115886
- Ppargc1a (PPARG coactivator 1 alpha): marker, IEP PMID:24814604
- Rela (RELA proto-oncogene, NF-kB subunit): marker, IEP PMID:29399060; IEP PMID:31116255
- Lbp (lipopolysaccharide binding protein): marker, IEP PMID:23277536
- Srebf1 (sterol regulatory element binding transcription factor 1): marker, IEP PMID:24814604
- Tlr4 (toll-like receptor 4): marker, IEP PMID:23277536
- Serpinf1 (serpin family F member 1): marker, IEP PMID:18996124
- Ctsb (cathepsin B): marker, IEP PMID:17850215
- Ar (androgen receptor): marker, IEP PMID:11447013
- Tgfb1 (transforming growth factor, beta 1): marker, IEP PMID:29399060
- Klf5 (KLF transcription factor 5): marker, IEP PMID:36653797
- Ca3 (carbonic anhydrase 3): marker, IEP PMID:23083309
- Adra2a (adrenoceptor alpha 2A): marker via orthology, IEA based on ADRA2A (Hsa)
- Foxo1 (forkhead box O1): marker via orthology, IEA based on FOXO1 (Hsa)
- Birc3 (baculoviral IAP repeat-containing 3): marker via orthology, IEA based on BIRC3 (Hsa)
- Hmgcr (3-hydroxy-3-methylglutaryl-CoA reductase): marker, IEP PMID:24814604
- Cd14 (CD14 molecule): marker, IEP PMID:23277536
- Stat4 (signal transducer and activator of transcription 4): marker, IEP PMID:18296740
- Cd68 (Cd68 molecule): marker, IEP PMID:23277536; IEP PMID:29399060
- Fkbp5 (FKBP prolyl isomerase 5): marker via orthology, IEA based on FKBP5 (Hsa)
- Tlr2 (toll-like receptor 2): marker, IEP PMID:23277536
- Ubd (ubiquitin like modifier D): marker via orthology, IEA based on UBD (Hsa)
- Srebf2 (sterol regulatory element binding transcription factor 2): marker, IEP PMID:24814604
- Tnf (tumor necrosis factor): implicated via orthology, IEA based on TNF (Hsa) | marker, IEP PMID:20143470; IEP PMID:29399060
- Scarb1 (scavenger receptor class B, member 1): marker, IEP PMID:24814604
- Bhmt (betaine-homocysteine S-methyltransferase): marker, IEP PMID:23083309
- Arrb2 (arrestin, beta 2): marker via orthology, IEA based on ARRB2 (Hsa)

Disease: metabolic dysfunction and alcohol associated liver disease
A steatotic liver disease characterized by at least one of five specified cardiometabolic risk factors and elevated alcohol consumption. This disease is distinguished from MASLD by increased alcohol consumption and from ALD by the evidence of one or more of the specified cardiometabolic risk factors. The five cardiometabolic risk factors are: (1) higher than normal body mass index or waist circumference; (2) higher than normal serum glucose or glycated hemoglobin level, or type 2 diabetes; (3) higher than normal blood pressure or hypertensive treatment; (4) higher than normal plasma triglycerides or lipid lowering treatment; and (5) lower than normal plasma high-density lipoprotein cholesterol.
Identifier: DOID:0070508
Synonyms: Alcoholic Fatty Liver; alcoholic steatohepatitis; metabolic dysfunction and alcohol related liver disease; MetALD
Parent terms: is a alcohol-associated liver disease; is a steatotic liver disease
